# GO0042288 mhc class i protein binding

Organism: Homo sapiens
Source: miEAA, miRWalk GO mature

microRNAs (62):
- hsa-miR-330-3p
- hsa-miR-93-5p
- hsa-miR-877-3p
- hsa-miR-125b-5p
- hsa-miR-185-5p
- hsa-miR-320b
- hsa-let-7b-5p
- hsa-miR-30a-5p
- hsa-miR-423-5p
- hsa-miR-1180-3p
- hsa-miR-26b-5p
- hsa-miR-196b-5p
- hsa-miR-320c
- hsa-miR-17-5p
- hsa-miR-1229-3p
- hsa-miR-320a-3p
- hsa-miR-652-3p
- hsa-miR-505-3p
- hsa-miR-744-5p
- hsa-miR-339-3p
- hsa-miR-1226-3p
- hsa-miR-17-3p
- hsa-miR-100-5p
- hsa-miR-186-5p
- hsa-miR-346
- hsa-miR-149-5p
- hsa-miR-106b-5p
- hsa-miR-301a-3p
- hsa-miR-24-3p
- hsa-miR-1301-3p
- hsa-miR-193b-3p
- hsa-miR-128-3p
- hsa-miR-23a-3p
- hsa-miR-484
- hsa-miR-107
- hsa-let-7f-5p
- hsa-miR-101-3p
- hsa-miR-935
- hsa-miR-18a-3p
- hsa-miR-196a-5p
- hsa-miR-19b-3p
- hsa-miR-16-5p
- hsa-miR-25-3p
- hsa-miR-20a-5p
- hsa-miR-365a-3p
- hsa-miR-708-5p
- hsa-miR-324-5p
- hsa-let-7e-5p
- hsa-miR-324-3p
- hsa-miR-23b-3p
- hsa-miR-92a-1-5p
- hsa-miR-615-3p
- hsa-miR-92a-3p
- hsa-miR-7-5p
- hsa-miR-21-5p
- hsa-miR-335-5p
- hsa-miR-26a-5p
- hsa-miR-151a-5p
- hsa-miR-629-3p
- hsa-miR-877-5p
- hsa-miR-331-3p
- hsa-miR-210-3p
